Organism: Homo sapiens
Source: ChEA3 tissue library, urinary
Content: genes co-expressed with the factor in samples of this tissue

Co-expressed genes (300):
CASP8AP2, KLRA1P, ZNF550, RPL23AP74, ATE1OSP, RSU1P3, ULK4P1, TZMP1, RP11-434D12.1, ULK4P2, AC000095.12, BMS1P4, RP3-370M22.8, MBL1P, RP11-145E5.5, RPSAP41, ULK4P3, MRPS31P4, RRN3P2, PARGP1, TRDC, BMS1P2, TEX21P, PARP4P3, AGAP10P,
DEFB109B, RFPL1, EEF1DP7, TSTD3P, RP11-303G3.6, RP11-795F19.5, PFN1P6, RP11-274B21.13, CTC-295J13.3, RP11-98L12.2, AC005779.2, FAM238A, CHMP4A, LINC00674, RP11-382B18.5, AC131097.4, MRPL35P3, AC055876.1, HCG22, RP11-506K19.1, RP11-574K11.31, ENPP7P1, OR52H2P, RP1-37E16.12, TRGV2,
RP11-81A22.5, ZNF512, PFN1P4, RP11-848G14.2, RP11-402G3.3, IDSP1, GLUD1P3, RP11-402G3.5, RP11-844P9.2, DEFB109A, MYOT, CIBAR1, CTD-2313N18.7, RP11-403P17.5, PPP1R2P1, RP11-404P21.9, IFITM4P, GPR79P, AC009120.3, RP11-1221G12.2, TAS2R12P, RP11-508N22.9, LGALS9DP, HCG27, AP003419.11,
GOLGA8M, TDH, RP11-403F21.4, DEFB109D, BMS1P7, NUP210P3, RP1-152L7.5, RPS10P2, HSFY2, PFN1P8, STRIP1, TRBV27, BMS1P21, RP11-885B4.2, ADAM21, ZBTB32, RP11-266K4.1, RP11-551L14.8, ZCCHC18, RPL23AP53, SIGLEC22P, BP-2189O9.2, H3P4, RP11-77K12.5, INHCAP,
FAM161B, SPTLC1P1, CCDC192, AC016582.2, TRGV1, RP11-295P9.13, PIK3R6, PFN1P3, RP11-12A20.11, ZNF883, ZFP90, ANTXRLP1, RP11-55J15.2, ZNF705A, SMURF2P1, AP002884.2, MIPEPP3, ZNF705EP, RP11-403I13.4, OR7E12P, CSPG4P11, RP11-15B24.3, RP11-834C11.7, CTD-2207L17.1, ZNF267,
KIZ, RPS4XP16, ARSLP1, FAM187B2P, RP11-23J9.7, BLID, RP13-33H18.1, AC243587.1, HMGN2P5, RP4-614O4.11, ADAM20P1, RP11-472I20.5, GLUD1P2, CTXN2, TRGV4, CCL27, RP11-236F9.2, NKAPP1, RP11-505K9.4, RP1-302G2.5, CSPG4P5, PTMAP4, PRR13P2, CTD-2285G11.1, RP11-586K12.13,
FAM90A2P, METTL17, C3orf80, RP11-342A23.1, RPL23AP1, RP11-672F9.1, RP5-937E21.8, PGBD4P3, RP11-763B22.3, RP11-369J21.13, TBC1D26, RPL23AP34, SPDYE18, RP11-231C14.6, LRRC37BP1, RP11-123K3.4, OR5BK1P, CH17-13I23.3, RP11-193F5.4, RNASE2, LA16C-306E5.2, MED4, PKD1L3, CD27, TRGV5,
ANOS2P, RP11-403I13.9, PHF24, RP11-474N8.9, MBL3P, SMIM26, RP11-529I21.2, CWC15, AC130709.1, MISFA, PARG, RIOX1, AC092835.2, SRP54-AS1, RP11-244K5.6, RP11-529H20.3, SVIL2P, RP11-756A22.7, PPP1R2, RP11-697N18.3, NR2E3, SIGLEC16, TPTE2P3, UBE2L2, NBDY,
NINJ2, CCDC150P1, XX-FW81066F1.2, WASHC2FP, TEX12, RP11-1223D19.2, RP11-407P15.1, FGF10, ANG, OR8T1P, SNAPC5, RP11-113D6.10, RP11-301M17.1, AC023908.1, RP4-777O23.3, RP11-727A23.8, SERTM2, RP11-192N10.2, RP11-340E6.1, REP15, RPL23AP11, AL135791.1, RNASE3, PARP16, SIGLEC17P,
RP11-89K11.1, RPL23AP64, RP11-27I1.4, RP11-454P7.3, RP11-343C2.9, SUGT1P1, AC018804.6, DCP1A, NKX6-2, MICE, PTCHD3P1, CSAG2, AL365273.1, RP11-903H12.5, RFPL3S, CEP164P1, HLA-J, AC007272.3, NPIPB1P, GAPDHS, RP3-465N24.5, RNASE4, MNAT1, FAM86FP, RP11-58C22.1,
PRR4, ASXL3, SULT1A3, FRG1HP, SYNJ2BP-COX16, OR5AH1P, RP11-419C5.2, RP11-1277A3.2, RP11-84A14.6, RP11-458D21.5, CR848007.2, UBE2Q2P6, RP11-643G16.4, IGHE, AC010547.9, RP11-157L3.6, RP11-478C6.2, RBFA, AC090958.5, C3orf86P, RP11-134G8.6, RPS21P4, HMGN2P28, RP11-464D20.2, AC027682.1,
KRTAP5-2, RP11-433C9.3, ABHD16A, MDP1, FAM90A1, NOL12, FAM86HP, BTG1P1, OR52V1P, RP11-96L14.7, ZNF337, ERVK3-1, KLHL42, AF011889.5, RP5-1173I20.1, TRGV3, TSSK1B, TPTE2P6, CCDC180, SHISA6, OR7E13P, AC213203.1, ZNF23, BTNL10P, RP11-605P22.1

Transcription factor: ZNF404 (zinc finger protein 404)
